GO term: uridine phosphorylase activity
Species: Caenorhabditis elegans
Database: Gene Ontology annotations
Description: Catalysis of the reaction: uridine + phosphate = uracil + alpha-D-ribose 1-phosphate.
Identifier: GO:0004850
Parent terms: is a pyrimidine-nucleoside phosphorylase activity
Aspect: molecular function
Evidence codes: IBA biological aspect of ancestor; IDA direct assay; IEA electronic annotation

Genes annotated directly (1):
- upp-1 (Uridine and thymidine phosphorylase): enables, IDA PMID:19645718; IEA; IBA
